Organism: Candida albicans SC5314
Source: Candida Genome Database phenotype annotations

Genes whose perturbation gives this phenotype (44):
- ALS3 (adhesin ALS3): null, homozygous diploid, classical genetics PMID:37611070
- ATO5 (Ato5p): null, homozygous diploid, classical genetics PMID:26351284
- ATP1 (F1F0 ATP synthase subunit alpha): null, homozygous diploid, classical genetics, mutant fails to reduce pH inside macrophages PMID:36914568
- BCR1 (transcription factor BCR1): null, homozygous diploid, classical genetics, mutants are hypersusceptible to phagocyte-mediated killing PMID:20415594
- CAP1 (DNA-binding transcription factor): null, homozygous diploid, classical genetics, decreased viability in the presence of blood components PMID:15813733; null, homozygous diploid, classical genetics, chemical inhibition of the NADPH oxidase in cultured macrophages enabled the susceptible cap1 mutant PMID:23314569
- CEK1 (mitogen-activated serine/threonine-protein kinase): null, homozygous diploid, classical genetics PMID:20100861
- CHK1 (Chk1p): null, homozygous diploid, classical genetics, approximately 81% killed compared to wild-type control 37% killed PMID:11796636; null, homozygous diploid, classical genetics PMID:11796636
- CHO1 (CDP-diacylglycerol-serine O-phosphatidyltransferase): null, homozygous diploid, classical genetics PMID:25114110
- CPH1 (homeodomain family transcription factor): null, homozygous diploid, classical genetics, decreased viability in the presence of human blood components PMID:15813733
- CTN3 (carnitine O-acetyltransferase): null, heterozygous diploid, classical genetics, phenotype is intermediate between that of wild type and the homozygous null mutant PMID:15219562; null, homozygous diploid, classical genetics PMID:15219562
- CYR1 (adenylate cyclase): null, homozygous diploid, classical genetics PMID:12379711; null, homozygous diploid, classical genetics PMID:11694594
- EFG1 (KilA-N domain-containing central transcriptional regulator EFG1): null, homozygous diploid, classical genetics, decreased viability in the presence of blood components PMID:15813733; null, homozygous diploid, classical genetics PMID:12867554
- ERG5 (C-22 sterol desaturase): null, homozygous diploid, classical genetics PMID:27341673
- GCS1 (glutamate--cysteine ligase): null, homozygous diploid, classical genetics, exhibits reduced survival in the presence of macrophages PMID:20966090
- GOA1 (Goa1p): null, homozygous diploid, classical genetics, increased sensitivity to killing by polymorphonuclear neutrophils PMID:19717740
- GPI7 (mannose-ethanolamine phosphotransferase): null, homozygous diploid, classical genetics PMID:11994163
- HOG1 (mitogen-activated protein kinase): null, homozygous diploid, classical genetics, 2 hrs at MOI 1:40 PMID:17346314
- HYR1 (Hyr1p): null, homozygous diploid, classical genetics PMID:37611070
- ICL1 (isocitrate lyase 1): reduction of function, homozygous diploid, classical genetics, more susceptible to phagocytic killing by J774.1 macrophages in vitro PMID:27073846; null, homozygous diploid, classical genetics PMID:23285201; null, homozygous diploid, classical genetics, more susceptible to phagocytic killing by J774.1 macrophages in vitro PMID:27073846
- IFF4 (Iff4p): overexpression, heterozygous diploid, classical genetics, approximately 60% of the IFF4-overexpressing strains killed compared to about 40% killing in wild-ty PMID:18178776
- KEM1 (chromatin-binding exonuclease): null, homozygous diploid, classical genetics, RAW264.7 macrophages PMID:20571955
- MAD2 (spindle checkpoint protein): null, homozygous diploid, classical genetics, decreased survival in the presence of macrophages PMID:12100546
- MEC1 (protein kinase): null, homozygous diploid, classical genetics, in vitro macrophage assay PMID:38132782
- MIT1 (mannosylinositol phosphorylceramide synthase catalytic subunit): null, homozygous diploid, classical genetics, decreased survival in the presence of macrophages PMID:15347680
- MKC1 (mitogen-activated serine/threonine-protein kinase): null, homozygous diploid, classical genetics, decreased survival in the presence of neutrophils or activated macrophages PMID:16179009
- MMM1: null, homozygous diploid, classical genetics PMID:27303738
- PSD1 (phosphatidylserine decarboxylase 1): null, homozygous diploid, classical genetics PMID:25114110
- PSD2 (phosphatidylserine decarboxylase 2): null, homozygous diploid, classical genetics PMID:25114110
- RAD2 (ssDNA endodeoxyribonuclease): null, homozygous diploid, classical genetics, reduced immune cell evasion PMID:37080389
- RAD53 (serine/threonine/tyrosine protein kinase): null, homozygous diploid, classical genetics, in vitro macrophage assay PMID:38132782
- RAS1 (Ras family GTPase): null, homozygous diploid, classical genetics PMID:12379711
- RTT109 (H3 histone acetyltransferase): null, homozygous diploid, classical genetics PMID:20080646
- SAP9 (aspartyl protease): null, homozygous diploid, classical genetics, survival at 3 hrs post-incubation with PMNs is 88% compared to wild-type survival of 47% PMID:19805528
- SNT1 (Snt1p): null, homozygous diploid, classical genetics PMID:27341673
- SOD1 (superoxide dismutase): null, homozygous diploid, classical genetics PMID:12427960
- SOD5 (Sod5p): null, homozygous diploid, classical genetics, human neutrophils PMID:23285201; null, homozygous diploid, classical genetics, decreased viability in the presence of blood components PMID:15813733; null, homozygous diploid, classical genetics, hypersensitive to killing by innate immune response; rescued by exogenous commercial bovine erythroc PMID:19019164
- SSK1 (mitogen-activated protein kinase kinase kinase): null, homozygous diploid, classical genetics, approximately 43% of ssk1 mutants killed compared to 18-22% for wild-type controls PMID:15664927
- STT4 (1-phosphatidylinositol 4-kinase): null, homozygous diploid, classical genetics PMID:27341673
- TPS1 (alpha,alpha-trehalose-phosphate synthase (UDP-forming) TPS1): null, homozygous diploid, classical genetics, 1.5-fold lower survival rate for tps1/tps1 strains than CAI4 PMID:17359322
- TPS2 (trehalose-phosphatase): null, homozygous diploid, classical genetics PMID:19231283
- TTR1 (dithiol glutaredoxin): null, homozygous diploid, classical genetics PMID:18273798; null, homozygous diploid, classical genetics, human neutrophils PMID:23285201
- WSS1: reduction of function, homozygous diploid, classical genetics, incubation with RAW264.7 murine macrophages PMID:40702097; null, homozygous diploid, classical genetics, reduced immune cell evasion PMID:37080389
- YHB1 (Yhb1p): null, homozygous diploid, classical genetics PMID:23285201
- ZTA1: null, homozygous diploid, classical genetics, more vulnerable to neutrophils PMID:38032185

Phenotype: resistance to killing by host cells: decreased
The ability of a pathogen to survive an attack by host cells such as neutrophils.
